microRNA set: nitric oxide-cGMP-mediated signaling pathway (GO:0038060)
Species: Mus musculus
Database: miEAA, GO Annotations indirect mature

microRNAs (9):
mmu-let-7b-5p mmu-miR-30e-5p mmu-miR-425-5p mmu-miR-467f mmu-miR-541-5p mmu-miR-582-5p mmu-miR-669m-3p mmu-miR-9-5p mmu-miR-96-3p
